Organism: Homo sapiens
Source: Rat Genome Database disease ontology annotations
Evidence codes: IAGP association of genotype and phenotype; IGI genetic interaction

Genes annotated directly (4):
- CYP2C19 (cytochrome P450 family 2 subfamily C member 19): treatment, IAGP PMID:26416193
- NPSR1 (neuropeptide S receptor 1): susceptibility, IGI PMID:18305139
- TNC (tenascin C): IAGP PMID:18305139 | susceptibility, IGI PMID:18305139
- IL3 (interleukin 3): susceptibility, IAGP PMID:23953855

Disease: Allergic Rhinoconjunctivitis
Conjunctivitis and rhinitis due to hypersensitivity to various allergens.
Identifier: DOID:9000252
Parent terms: is a allergic conjunctivitis; is a allergic rhinitis
